abnormality of circulating hormone level
Homo sapiens, Harmonizome dataset HPO Gene-Disease Associations

An abnormal concentration of a hormone in the blood. (Human Phenotype Ontology, HP_0003117)

Link: http://compbio.charite.de/hpoweb/showterm?id=HP:0003117
Set type: phenotype
Association: gene-phenotype associations by mapping disease genes to disease phenotypes
Measurement: association by data aggregation

Genes (139):
HESX1, DHDDS, TBX19, TULP1, AMH, OFD1, PRPH2, AIP, NLGN4X, CAV1, CNGA1, SOST, SEMA3E, GH1, MC2R, VDR, TMCO1, MPI, CYP27B1, VPS13B, SPATA7, HADH, SLC7A14, SLC29A3, PDE11A,
NRL, ABCA4, SDHD, GNAS, STAT5B, WASHC5, RP1, GNAS-AS1, CERKL, ROM1, PDE6B, USH2A, PRCD, SLC16A1, RPE65, ANOS1, RP2, PRPF4, LHX4, SNRPN, KIZ, PHKG2, SDHC, GUCA1B, NR0B1,
RPGR, BSCL2, CAVIN1, PROM1, CDHR1, LHX3, PCARE, BEST1, TOPORS, SLC34A3, PITX2, SOX3, EYS, POR, PRKAR1A, GLI3, IDH3B, IMPDH1, PRPF31, CLCN5, CHD7, FAM161A, PRPF3, LRAT, ARL6,
CNGB1, LEP, PDE6G, FOS, RP9, CRB1, AMHR2, MERTK, RBP3, CA4, RGR, GYS2, ARNT2, NDN, CRH, TRMT10A, CDKN1C, KLHL7, SAG, GCK, GHRHR, SLC1A1, H19, CASR, IMPG2,
FSCN2, TTC8, TP63, CRX, RLBP1, ABCC8, PDE6A, PPARG, GLUD1, ZMPSTE24, SHH, AGPAT2, CEP57, STX16, MRAP, INSR, GLI2, KCNJ11, ZNF513, ALMS1, RDH12, PHEX, PRPF8, DIS3L2, CFAP418,
LEPR, SNRNP200, NEK2, LMNA, PRPF6, TUB, RHO, ARL2BP, PPP1R3A, BTK, NR2E3, MAK, CLRN1, SEMA4A
